microRNA set: GO0016045 detection of bacterium
Species: Mus musculus
Database: miEAA, miRWalk GO mature

microRNAs (3):
mmu-miR-7b-5p, mmu-miR-19b-3p, mmu-miR-301b-3p
